branchiootic syndrome 3
Danio rerio, Alliance of Genome Resources disease annotations

A branchiootic syndrome that has material basis in heterozygous mutation in the SIX1 gene on chromosome 14q23.

Identifier: DOID:0061210
Synonyms: BOS3; BO Syndrome 3
Parent terms: is a autosomal dominant disease; is a branchiootic syndrome
Evidence codes: IEA electronic annotation

Associated genes (2):
- six1a (SIX homeobox 1a): implicated via orthology, IEA based on SIX1 (Hsa)
- six1b (SIX homeobox 1b): implicated via orthology, IEA based on SIX1 (Hsa)
